Gene set: nuclear membrane
Species: Homo sapiens
Database: Harmonizome dataset COMPARTMENTS Text-mining Protein Localization Evidence Scores
Description: Either of the lipid bilayers that surround the nucleus and form the nuclear envelope; excludes the intermembrane space. (Gene Ontology, GO_0031965)
Set type: cellular component
Association: protein-cellular component associations from automated text-mining of biomedical literature
Measurement: association by text-mining

Genes (391):
EMD, LBR, LMNA, LEMD3, LMNB1, SUN1, SYNE1, BANF1, ALOX5, LMNB2, TM7SF2, SYNE3, NRM, NUP153, LTC4S, ATP1B4, NUP35, ERBIN, NUP107, AKAP8L, RANBP2, CDK1, ANKLE1, TOR1AIP1, TMEM18,
NUP155, LMO7, DNAH8, MAN1C1, NUP93, CASP3, TMEM109, TP53, KIFC1, DNTT, ITPR3, XPO1, PLA2G4A, KLRC3, ZMPSTE24, TPR, NUP205, BCL2, INS, B3GNT8, ALK, SNORD84, TMEM225, AHCTF1, CTDNEP1,
CASP6, ANXA5, GYPC, BAX, G6PC1, CNEP1R1, COTL1, PLA2G1B, GLB1, TMEM38A, MGAM, ANKLE2, TMEM140, TOR1A, NUP62, DECR1, PUS3, RNF13, TSPO2, HPD, RGPD3, TMPO, QSOX2, ITPR1, CYSLTR2,
GSTA3, GSTA2, GSTA4, GSTA1, TMEM43, CAPN3, DPY19L3, PLA2G4D, PTGS2, EMC7, BRI3BP, CYB5A, TTC1, SOD2, PPP2R5E, ALPG, ALPL, ALPP, SMPD2, NUTF2, NDC1, EGFR, SLC29A2, CLIC1, OIT3,
NUP88, CYP2B6, MGAT4C, UNC50, MTBP, NUP98, ACKR1, DDX39B, KAT5, ZNF699, MIP, SP100, CBLIF, MCM3, ANXA11, SIPA1, RAF1, FBXW10, TSPO, KPNA4, HIVEP1, NUP214, RGPD5, RGPD6, TRIM27,
PLA2G5, TESMIN, SRSF2, GGT2P, DNAJB14, MARCHF7, RRP1B, RGPD1, PRR14, OR6C3, OGT, DHCR7, DMD, KPNA2, SUN5, MAN2A2, CCNB1, KIF5B, POR, ATL3, B3GAT2, ACP3, DYSF, OR10K1, PRKCE,
CBX5, NAV3, MGST2, GYS2, PTGS1, AKAP8, RTN4, NGF, RYR1, UGT2B7, ACHE, H3-7, SIGMAR1, H3-3A, H3-3B, GGT1, SCYL2, CMAHP, ERVW-1, PCYT1A, NUP188, CAV2, TAT, DES, GALNT2,
GGA2, YTHDC1, TRMT1, DYRK3, RIMS3, ALB, RAN, MGST3, MVP, AGTR1, DNAJB12, KRAS, UGT2B28, XPO5, ERBB2, GSTM4, GPC2, ELK1, S100A6, GPX5, PHYH, GPX4, PKIA, PLA2G6, NT5E,
SEC62, ARL6IP4, PCNT, MOB4, DAXX, TXNDC12, GPX1, NMS, CAT, CD68, HDLBP, HDAC3, ZBTB16, DNASE2B, CAMK4, NET1, SLC5A5, NR3C1, UACA, SYCP3, CD34, FGFBP1, UPF3B, PDIA2, CACTIN,
SPAG7, CDK2, RP2, SUMO3, HEBP2, MS4A3, FOXQ1, GRM5, NQO1, ZNF274, NES, SRC, PLA2G4C, ANXA2, HEPACAM, IFI27, NLRP5, SUMO2, ESR1, DPY19L2, MYCN, GYS1, CALM2, CALM3, CALM1,
ALOX5AP, CYSLTR1, BCL2L1, RNF43, OSBPL3, OR4F29, ANXA1, BCLAF1, IRAG2, PLCG1, ANXA4, IL2RG, HMX1, MGMT, CHRM4, NUCLEOLIN, MYOD1, YBX2, PCLAF, KDM3A, ANK1, FTL, LAMA2, GCG, FTH1,
TRAPPC2, RPS6KB2, UBE2G1, LRPPRC, PI4K2A, SLCO2A1, PITPNB, PITPNA, MAN2A1, DPF2, SIL1, VRK2, ADAT2, LEFTY1, SLC37A4, DBNL, SLC35A2, SRPK2, SUGP1, SMAD2, PRKCA, RPN2, NUP160, PYM1, ARL2,
PRKCD, TACSTD2, NAT10, ANXA7, PFAS, RTN1, FHOD1, EIF4A3, COIL, SULT2B1, NONO, PPM1A, LEFTY2, REEP5, BLNK, MGST1, HMOX2, PDPN, CAMK2A, RAB3B, EBNA1BP2, LRRC7, ULBP1, NUP133, RAP1GAP,
SGCA, ASPSCR1, EFTUD2, LTB4R, SNCB, MKNK1, NUMA1, SGK3, KPNB1, SNCG, RCE1, DTNB, UBE2G2, FOXH1, GGA1, YEATS4, PAX7, XPNPEP1, PIAS2, UPF1, RHOQ, USE1, CD38, ICMT, WNK1,
TBX3, STT3A, MACF1, STAG3, LPO, THRSP, SCAP, DST, CYP2E1, HADHB, RRM2, SRPK1, HBEGF, UGT1A3, PIAS3, MICB, MYF5, ARHGEF7, UGT1A6, OSBP, SRSF1, HAND1, UGT1A7, UGT1A10, UGT1A4,
HSPB1, UGT1A8, UGT1A5, YKT6, CD2, UGT1A9, RPH3A, TRIM24, SMAD3, WARS1, CCR3, STX3, DDB2, GFAP, MRTFA, PIF1
